Compound: Zosuquidar
Species: Homo sapiens
Database: DSigDB
Evidence: text mining of abstracts

Genes named with it (2):
- ABCG2 (ATP binding cassette subfamily G member 2 (JR blood group)): PMID 23686319, 23827160, 23827160, 22472186, 20716770, 22359351
- CDT1 (chromatin licensing and DNA replication factor 1): PMID 22068278, 25045708, 23209502, 23686319, 23686319, 23827160
